Organism: Homo sapiens
Source: Harmonizome dataset HMDB Metabolites of Enzymes
Set type: metabolite
Association: protein-metabolite associations by manual literature curation
Measurement: association by literature curation

Genes (34):
APOA1, APOA4, APOA5, APOB, APOC3, APOE, CD36, CEL, CES1, CETP, CPT1A, CPT1B, CPT2, DGAT1, DGAT2, LIPA, LIPC, LIPE, LIPF, LIPG, LPL, MGLL, MOGAT1, MOGAT2, MOGAT3,
MTTP, P4HB, PLB1, PNLIP, PNLIPRP1, PNLIPRP2, PNPLA3, PNPLA4, SLC27A1

Gene list: TG(20:3(5Z,8Z,11Z)/24:1(15Z)/20:5(5Z,8Z,11Z,14Z,17Z))
Link: http://www.hmdb.ca/metabolites/HMDB51135
